Gene list: Parkinsonism
Organism: Homo sapiens
Source: Harmonizome dataset DisGeNET Gene-Phenotype Associations
Set type: phenotype
Association: gene-phenotype associations curated from genetic association studies
Measurement: genetic association by data aggregation from genome-wide association and other genetic association studies
Characteristic neurologic anomaly resulting form degeneration of dopamine-generating cells in the substantia nigra, a region of the midbrain, characterized clinically by shaking, rigidity, slowness of movement and difficulty with walking and gait. (Human Phenotype Ontology, HP_0001300)
Link: https://www.disgenet.org/browser/0/1/0/C0752101

Genes (20):
- TK2 (thymidine kinase 2)
- TAF1 (TATA-box binding protein associated factor 1)
- GCH1 (GTP cyclohydrolase 1)
- FBXO7 (F-box protein 7)
- SNCA (synuclein alpha)
- DNAJC13 (DnaJ heat shock protein family (Hsp40) member C13)
- TH (tyrosine hydroxylase)
- HTRA2 (HtrA serine peptidase 2)
- PARK7 (Parkinsonism associated deglycase)
- POLG (DNA polymerase gamma, catalytic subunit)
- VPS35 (VPS35 retromer complex component)
- MAPT (microtubule associated protein tau)
- EIF4G1 (eukaryotic translation initiation factor 4 gamma 1)
- LRRK2 (leucine rich repeat kinase 2)
- GBA1 (glucosylceramidase beta 1)
- PLA2G6 (phospholipase A2 group VI)
- GIGYF2 (GRB10 interacting GYF protein 2)
- UBA5 (ubiquitin like modifier activating enzyme 5)
- ATP13A2 (ATPase cation transporting 13A2)
- PDE10A (phosphodiesterase 10A)
